Zfp772
Mus musculus, miEAA, miRTarBase mature

microRNAs (3):
mmu-miR-128-3p, mmu-miR-3971, mmu-miR-3057-3p
